Organism: Homo sapiens
Source: Enrichr library CCLE Proteomics 2020
Set type: proteins with high abundance in a cell line or tissue by mass spectrometry
Resource: https://portals.broadinstitute.org/ccle

Genes (459):
AARS2, AATF, ABHD10, ABHD13, ACAD8, ACOT8, ACOX1, ACP6, ACSL5, ACSS3, ADAM28, ADCK5, ADCY7, AGAP3, AGK, AGO2, AGPAT5, AKAP12, ALDH1L2, ALDH2, ALG10, ALK, AMER2, AMOTL1, AMPD3,
ANKRA2, ANKRD26, AREL1, ARL6IP5, ARMCX1, ARMCX2, ASPH, ATG12, ATN1, ATP5MC2, B4GALNT3, B4GALT6, B4GALT7, BAZ1A, BRSK1, BTBD1, C18ORF21, C1orf53, C1QL1, C3orf52, C8orf82, CAMKV, CAPRIN2, CBARP, CCDC127,
CCDC141, CCDC59, CCDC61, CCDC77, CD180, CD59, CDKN2A, CDR2, CDSN, CEP170, CHD2, CISD1, CMAS, CMTM3, CNST, COA4, COL21A1, COQ8A, CPD, CPM, CRBN, CREBRF, CRH, CSNK1G3, CT45A1,
CTC1, CTSB, CYBB, CYC1, CYP2J2, DCAF16, DCAF5, DDX12P, DDX24, DDX31, DDX41, DDX43, DDX47, DDX54, DESI2, DGKK, DIABLO, DLX3, DNAJC19, DNAJC30, DNAJC5, DOCK4, DOCK9, DPP7, DPY19L1,
DPY19L3, DSC2, DST, DTNA, EBAG9, ECI2, EDEM1, EMG1, ENTPD4, ENTR1, EPB41L4B, EPM2AIP1, ERC1, EREG, ERGIC2, ERGIC3, ESM1, EXT1, FAM161A, FAM177A1, FAM234B, FAM89A, FBXL20, FBXO42, FGD6,
FHOD3, FKBP7, FKRP, FOSL1, FUT3, FUT8, GALM, GALNT11, GET4, GFOD2, GLT8D1, GOLGA3, GOLGA5, GOLT1B, GORASP2, GRAMD2B, GRB10, GTF2H5, HACL1, HARS2, HEBP1, HEMGN, HMGA1, HS6ST1, HSDL1,
IFI44, INO80D, INTS13, IP6K2, IPO8, IQCN, ITGA10, ITGAM, JAKMIP1, JUN, KDM1B, KIAA1191, KLHL15, KPNA5, KRAS, LARS2, LAT, LAYN, LDOC1, LIPT1, LMTK3, LOX, LRFN3, LRP6, LRRC31,
LRRC41, LRRC4B, LRTM3, LYSMD3, M6PR, MAN2A1, MAP2K5, MATN3, MBD1, MBOAT2, MDFIC, MECP2, MECR, MED21, MIA2, MIER1, MIPOL1, MLF2, MLLT3, MMUT, MOB3C, MRM1, MRPL1, MRPL2, MRPL9,
MRPS10, MRPS35, MRS2, MSANTD4, MT-CYB, MT-ND2, MTCH1, MTMR1, MTO1, MTRFR, MXRA7, MYH1, MYO3B, MYPN, NAT10, NAXD, NBAS, NDUFAF6, NDUFB11, NECAP1, NEU3, NGDN, NIP7, NKX2-1, NOC4L,
NOL10, NOP2, NOP9, NPAS2, NPR1, NRK, NSUN4, NT5E, NUBPL, NUCB1, NUDT19, OSGEPL1, OXSM, PAEP, PANK1, PCDHB2, PCDHB8, PCDHGC4, PCMTD1, PCNT, PDK1, PEX1, PEX10, PEX11B, PEX19,
PEX2, PEX5, PEX6, PGGHG, PGR, PHB1, PHB2, PHC2, PIEZO1, PIEZO2, PIGG, PLEC, PLEKHA5, PLEKHM1, PLIN2, PMPCA, POLG, POLG2, POLR2K, POMGNT1, POMT1, PPTC7, PRDM8, PRG2, PRORP,
PROS1, PRRC1, PRRX1, PSG6, PTDSS1, PTDSS2, PTGES2, PTGR3, PTGS2, PTK2, PTPMT1, PUS1, PWP2, PYCR1, PYCR2, QPRT, RAB3B, RAD52, RANBP17, RANBP6, RAP2B, RCL1, RCN3, RECQL, RESF1,
REXO1, RINL, RMDN3, RNF139, RNF170, RNF220, RNF8, RPP25, RPS19BP1, RRS1, RSAD1, RSL24D1, RTN3, RYR1, SAA1, SAMD8, SCFD2, SCUBE3, SDR39U1, SEC23A, SEMA4F, SETD5, SFI1, SFXN1, SFXN4,
SH3D19, SIGMAR1, SIPA1L1, SIRT3, SIX4, SLC25A21, SLC25A22, SLC25A23, SLC25A24, SLC25A26, SLC25A42, SLC25A46, SLC25A52, SLC2A12, SLC31A1, SLC36A4, SLC39A7, SLMAP, SMURF1, SMURF2, SNAP23, SNX25, SOX3, SPG7, SPPL3,
SPTB, SRFBP1, SSR1, STAG3, STC1, STEAP1, STIMATE-MUSTN1, STK33, STRN3, STX18, SURF6, SUSD5, SVIP, SYBU, SYNE1, SYT1, TACC1, TAMM41, TCEA3, TDRKH, TEFM, TFPI, THOC5, TICAM2, TIGD1,
TIMM8A, TK2, TLCD1, TLR7, TMC1, TMCC2, TMEM143, TMEM200A, TMEM219, TMEM39A, TMEM65, TMUB1, TNFRSF1A, TOMM34, TOMM40L, TOMM70, TOP1, TOR1AIP1, TPBG, TPD52L2, TRHDE, TRIM13, TRIP11, TRIT1, TRMT61B,
TRNT1, TRUB2, TUB, TUFM, TULP3, UBL3, UHRF2, ULK1, UQCC4, UQCC6, USP30, USP35, USP53, UTP11, UTP23, VDAC1, VDAC2, VDAC3, VKORC1, VPS52, VPS54, WDFY2, WDR36, WDR44, WDR87,
WLS, WNK1, YARS2, YIPF2, ZBED6, ZBP1, ZBTB3, ZBTB33, ZCCHC9, ZDHHC17, ZFP1, ZFP37, ZGRF1, ZHX3, ZKSCAN5, ZNF250, ZNF280C, ZNF302, ZNF384, ZNF419, ZNF433, ZNF445, ZNF579, ZNF587, ZNF627,
ZNF696, ZNF724, ZNF74, ZNF761, ZNF787, ZNF813, ZNF91, ZSCAN18, ZSCAN26

Gene set: IALM LUNG TenPx34
